Gene list: STX7
Species: Homo sapiens
Database: Enrichr library huMAP
Set type: proteins that physically interact with the named protein or belong to its complex
Resource: http://proteincomplexes.org/

Genes (9):
STXBP5, BET1, STX6, VAMP4, STX16, VTI1B, NAPG, PTTG1IP, STX10
